Organism: Homo sapiens
Source: Harmonizome dataset GeneRIF Biological Term Annotations
Set type: biological term
Association: gene-biological term associations from literature-supported statements describing functions of genes
Measurement: association by literature curation

Genes (149):
- CTLA4 (cytotoxic T-lymphocyte associated protein 4)
- RASSF1 (Ras association domain family member 1)
- LGALS1 (galectin 1)
- PARK7 (Parkinsonism associated deglycase)
- FTO (FTO alpha-ketoglutarate dependent dioxygenase)
- ITGAV (integrin subunit alpha V)
- FOXO1 (forkhead box O1)
- HLA-A (major histocompatibility complex, class I, A)
- ABCC3 (ATP binding cassette subfamily C member 3)
- VEGFA (vascular endothelial growth factor A)
- CAMP (cathelicidin antimicrobial peptide)
- MYC (MYC proto-oncogene, bHLH transcription factor)
- GH1 (growth hormone 1)
- MTHFR (methylenetetrahydrofolate reductase)
- PTEN (phosphatase and tensin homolog)
- MIR21 (microRNA 21)
- CALCR (calcitonin receptor)
- ABCA1 (ATP binding cassette subfamily A member 1)
- HRAS (HRas proto-oncogene, GTPase)
- EPO (erythropoietin)
- TPMT (thiopurine S-methyltransferase)
- IDH1 (isocitrate dehydrogenase (NADP(+)) 1)
- VDR (vitamin D receptor)
- IL4R (interleukin 4 receptor)
- ACE (angiotensin I converting enzyme)
- MYH7 (myosin heavy chain 7)
- MGAT1 (alpha-1,3-mannosyl-glycoprotein 2-beta-N-acetylglucosaminyltransferase)
- CD28 (CD28 molecule)
- ITGB3 (integrin subunit beta 3)
- MC4R (melanocortin 4 receptor)
- UBE3A (ubiquitin protein ligase E3A)
- NAMPT (nicotinamide phosphoribosyltransferase)
- CD24 (CD24 molecule)
- CDX2 (caudal type homeobox 2)
- LGALS3BP (galectin 3 binding protein)
- COL1A1 (collagen type I alpha 1 chain)
- MKI67 (marker of proliferation Ki-67)
- APOC3 (apolipoprotein C3)
- HBA1 (hemoglobin subunit alpha 1)
- SLC6A4 (solute carrier family 6 member 4)
- HLA-E (major histocompatibility complex, class I, E)
- UMOD (uromodulin)
- MCHR1 (melanin concentrating hormone receptor 1)
- PIM1 (Pim-1 proto-oncogene, serine/threonine kinase)
- HTR2A (5-hydroxytryptamine receptor 2A)
- SKI (SKI proto-oncogene)
- F5 (coagulation factor V)
- FKBP1A (FKBP prolyl isomerase 1A)
- CYP1A1 (cytochrome P450 family 1 subfamily A member 1)
- ZAP70 (zeta chain of T cell receptor associated protein kinase 70)
- TLR4 (toll like receptor 4)
- ARID1A (AT-rich interaction domain 1A)
- FN3KRP (fructosamine 3 kinase related protein)
- SERPINA12 (serpin family A member 12)
- ERBB2 (erb-b2 receptor tyrosine kinase 2)
- PTGS2 (prostaglandin-endoperoxide synthase 2)
- RPTOR (regulatory associated protein of MTOR complex 1)
- LEP (leptin)
- ZNF148 (zinc finger protein 148)
- ACTN3 (actinin alpha 3)
- CLCNKA (chloride voltage-gated channel Ka)
- FN3K (fructosamine 3 kinase)
- THBD (thrombomodulin)
- CCND1 (cyclin D1)
- IGFBP1 (insulin like growth factor binding protein 1)
- CETP (cholesteryl ester transfer protein)
- ICOS (inducible T cell costimulator)
- CHD5 (chromodomain helicase DNA binding protein 5)
- AQP5 (aquaporin 5)
- TNNT2 (troponin T2, cardiac type)
- MUC16 (mucin 16, cell surface associated)
- TPO (thyroid peroxidase)
- SHBG (sex hormone binding globulin)
- TNFSF13B (TNF superfamily member 13b)
- NELL1 (neural EGFL like 1)
- TYMS (thymidylate synthetase)
- THBS1 (thrombospondin 1)
- CHRNA4 (cholinergic receptor nicotinic alpha 4 subunit)
- STAT3 (signal transducer and activator of transcription 3)
- SERPINE1 (serpin family E member 1)
- AR (androgen receptor)
- SERPINB5 (serpin family B member 5)
- FXYD3 (FXYD domain containing ion transport regulator 3)
- PDGFB (platelet derived growth factor subunit B)
- ESR1 (estrogen receptor 1)
- TERT (telomerase reverse transcriptase)
- EGFR (epidermal growth factor receptor)
- DEFB4A (defensin beta 4A)
- ADRB1 (adrenoceptor beta 1)
- BDNF (brain derived neurotrophic factor)
- SPINT4 (serine peptidase inhibitor, Kunitz type 4)
- LEPR (leptin receptor)
- CLOCK (clock circadian regulator)
- CYP2C8 (cytochrome P450 family 2 subfamily C member 8)
- TRAF1 (TNF receptor associated factor 1)
- CHRNA5 (cholinergic receptor nicotinic alpha 5 subunit)
- IL6 (interleukin 6)
- KLK5 (kallikrein related peptidase 5)
- APC (APC regulator of Wnt signaling pathway)
- CDKN1B (cyclin dependent kinase inhibitor 1B)
- ADIPOQ (adiponectin, C1Q and collagen domain containing)
- ADH1B (alcohol dehydrogenase 1B (class I), beta polypeptide)
- KRAS (KRas proto-oncogene, GTPase)
- INS (insulin)
- APOE (apolipoprotein E)
- DTNBP1 (dystrobrevin binding protein 1)
- ANGPT1 (angiopoietin 1)
- ANGPT2 (angiopoietin 2)
- MUC1 (mucin 1, cell surface associated)
- WFDC8 (WAP four-disulfide core domain 8)
- IGH (immunoglobulin heavy locus)
- BCL2 (BCL2 apoptosis regulator)
- BCL2L1 (BCL2 like 1)
- ISCU (iron-sulfur cluster assembly enzyme)
- BAK1 (BCL2 antagonist/killer 1)
- LPL (lipoprotein lipase)
- IL1B (interleukin 1 beta)
- MPO (myeloperoxidase)
- NPPB (natriuretic peptide B)
- DMD (dystrophin)
- IFNL3 (interferon lambda 3)
- IGF1 (insulin like growth factor 1)
- F7 (coagulation factor VII)
- SPP1 (secreted phosphoprotein 1)
- CRP (C-reactive protein)
- XRCC1 (X-ray repair cross complementing 1)
- NR3C2 (nuclear receptor subfamily 3 group C member 2)
- KLK7 (kallikrein related peptidase 7)
- IGFBP3 (insulin like growth factor binding protein 3)
- SMAD4 (SMAD family member 4)
- NMB (neuromedin B)
- SLAMF1 (signaling lymphocytic activation molecule family member 1)
- PTH (parathyroid hormone)
- ALDH2 (aldehyde dehydrogenase 2 family member)
- PIK3CA (phosphatidylinositol-4,5-bisphosphate 3-kinase catalytic subunit alpha)
- HLA-G (major histocompatibility complex, class I, G)
- LGMN (legumain)
- PPARG (peroxisome proliferator activated receptor gamma)
- CHGA (chromogranin A)
- PDCD4 (programmed cell death 4)
- BAP1 (BRCA1 associated deubiquitinase 1)
- CST3 (cystatin C)
- COMT (catechol-O-methyltransferase)
- TP53 (tumor protein p53)
- EZH2 (enhancer of zeste 2 polycomb repressive complex 2 subunit)
- JAK2 (Janus kinase 2)
- PRL (prolactin)
- OLR1 (oxidized low density lipoprotein receptor 1)
- GPX1 (glutathione peroxidase 1)

Set: variables
